Organism: Homo sapiens
Source: Harmonizome dataset GO Biological Process Annotations 2023
Set type: biological process
Association: gene-biological process associations from curated gene annotations
Measurement: association by literature curation

Genes (25):
ABI3 ARHGAP24 CARMIL2 CAV1 DEF8 EPS8 EPS8L1 EPS8L2 EPS8L3 EVL HRAS KANK1 NDEL1 NLGN1 P2RX4 P2RY12 PFN1 PFN2 PLEKHM1 RDX SH3YL1 TACSTD2 TSLIG3A USP17L2 UXT

Gene list: regulation of ruffle assembly
Any process that modulates the frequency, rate or extent of ruffle assembly. (Gene Ontology, GO_1900027)
Link: http://amigo.geneontology.org/amigo/term/GO_1900027
